Microcephaly (part 4 of 5)
Homo sapiens, Human Phenotype Ontology gene annotations

Head circumference below 2 standard deviations below the mean for age and gender.

Identifier: HP:0000252
Synonyms: Abnormally small cranium; Abnormally small skull; Decreased circumference of cranium; Decreased size of cranium; Decreased size of skull; Reduced head circumference
Parent terms: is a Aplasia/Hypoplasia of the cerebrum; is a Decreased head circumference
Child terms with annotated genes: Secondary microcephaly (230); Primary microcephaly (101)

Genes with this phenotype in their diseases, continued:
- PGAP3 (post-GPI attachment to proteins phospholipase 3): hyperphosphatasia with impaired intellectual development syndrome 4 (OMIM:615716, 3/5)
- PGBD5 (piggyBac transposable element derived 5): neurodevelopmental disorder with seizures, hypotonia, and variable spasticity (OMIM:621482, 1/9)
- PHACTR1: developmental and epileptic encephalopathy, 70 (OMIM:618298, 1/1)
- PHC1: microcephaly 11, primary, autosomal recessive (OMIM:615414, 2/2); Autosomal recessive primary microcephaly (ORPHA:2512, very frequent)
- PHF6: Borjeson-Forssman-Lehmann syndrome (ORPHA:127, occasional); Borjeson-Forssman-Lehmann syndrome (OMIM:301900)
- PHF8: intellectual developmental disorder, X-linked, syndromic, Siderius type (OMIM:300263, 1/1)
- PHGDH: 3-phosphoglycerate dehydrogenase deficiency, infantile/juvenile form (ORPHA:79351, frequent)
- PI4KA: Bilateral perisylvian polymicrogyria (ORPHA:98889, occasional)
- PIDD1 (p53-induced death domain protein 1): intellectual developmental disorder, autosomal recessive 75, with neuropsychiatric features and variant lissencephaly (OMIM:619827, 1/12)
- PIEZO2: Marden-Walker syndrome (OMIM:248700); Marden-Walker syndrome (ORPHA:2461, very frequent)
- PIGA: multiple congenital anomalies-hypotonia-seizures syndrome 2 (OMIM:300868, occasional); Epilepsy of infancy with migrating focal seizures (ORPHA:293181, frequent); NEURODEVELOPMENTAL DISORDER WITH EPILEPSY AND HEMOCHROMATOSIS (OMIM:301072, 2/6)
- PIGF: onychodystrophy, osteodystrophy, impaired intellectual development, and seizures syndrome (OMIM:619356, 1/2)
- PIGG: Wolf-Hirschhorn syndrome (ORPHA:280, very frequent)
- PIGH: glycosylphosphatidylinositol biosynthesis defect 17 (OMIM:618010, 1/2)
- PIGO: hyperphosphatasia with impaired intellectual development syndrome 2 (OMIM:614749, 1/3)
- PIGP: Early infantile developmental and epileptic encephalopathy (ORPHA:1934, very rare); developmental and epileptic encephalopathy, 55 (OMIM:617599)
- PIGQ: Early infantile developmental and epileptic encephalopathy (ORPHA:1934, very rare)
- PIGS: glycosylphosphatidylinositol biosynthesis defect 18 (OMIM:618143, 8/10)
- PIK3CA: Capillary-lymphatic-venous malformation with segmental distribution (ORPHA:90308, occasional)
- PISD: Liberfarb syndrome (OMIM:618889)
- PLAA: PLAA-associated neurodevelopmental disorder (ORPHA:521426, frequent)
- PLCB1: Epilepsy of infancy with migrating focal seizures (ORPHA:293181, frequent)
- PLCH1: Alobar holoprosencephaly (ORPHA:93925, frequent); holoprosencephaly 14 (OMIM:619895, 1/4)
- PLEKHG2: leukodystrophy and acquired microcephaly with or without dystonia; (OMIM:616763, 5/5)
- PLK4: microcephaly and chorioretinopathy 2 (OMIM:616171, 7/7); Seckel syndrome (ORPHA:808, very frequent); Autosomal recessive chorioretinopathy-microcephaly syndrome (ORPHA:2518, very frequent)
- PLP1: Pelizaeus-Merzbacher spectrum disorder (OMIM:312080, 1/1)
- PLXNA1: Dworschak-Punetha neurodevelopmental syndrome (OMIM:619955, 1/7)
- PMM2: PMM2-congenital disorder of glycosylation (OMIM:212065)
- PNKP: microcephaly, seizures, and developmental delay (OMIM:613402, 13/13); Early infantile developmental and epileptic encephalopathy (ORPHA:1934, very rare)
- PNPLA6: Trichomegaly-retina pigmentary degeneration-dwarfism syndrome (ORPHA:3363, very rare)
- PNPO: Pyridoxamine-5-phosphate deficiency-developmental and epileptic encephalopathy (ORPHA:79096, occasional)
- POC1A: short stature-onychodysplasia-facial dysmorphism-hypotrichosis syndrome (OMIM:614813)
- POGZ: intellectual disability-microcephaly-strabismus-behavioral abnormalities syndrome (OMIM:616364, 51/89); White-Sutton syndrome (ORPHA:468678, frequent)
- POLA1 (DNA polymerase alpha 1, catalytic subunit): X-linked intellectual disability, Van Esch type (ORPHA:163976, very frequent); X-linked intellectual disability, van Esch type (OMIM:301030, 9/9)
- POLD1: immunodeficiency 120 (OMIM:620836, 1/1)
- POLE: intrauterine growth retardation, metaphyseal dysplasia, adrenal hypoplasia congenita, genital anomalies, and immunodeficiency (OMIM:618336, 10/10)
- POLG: Alpers-Huttenlocher syndrome (ORPHA:726, frequent)
- POLR1A: acrofacial dysostosis Cincinnati type (OMIM:616462, 6/16)
- POLR1B: Treacher Collins syndrome 4 (OMIM:618939, 1/6)
- POLR2A: neurodevelopmental disorder with hypotonia and variable intellectual and behavioral abnormalities (OMIM:618603, 5/16)
- POLR3B: Charcot-Marie-Tooth disease, demyelinating, IIA 1I (OMIM:619742, 1/6)
- POLR3GL: short stature, oligodontia, dysmorphic facies, and motor delay (OMIM:619234, 1/3)
- POLR3H: 46,XX gonadal dysgenesis (ORPHA:243, very rare)
- POLR3K: leukodystrophy, hypomyelinating, 21 (OMIM:619310, 2/2)
- POLRMT: combined oxidative phosphorylation deficiency 55 (OMIM:619743, 2/8)
- POMGNT1: Congenital muscular dystrophy with cerebellar involvement (ORPHA:370959, frequent); muscular dystrophy-dystroglycanopathy (congenital with brain and eye anomalies), type A3 (OMIM:253280); Walker-Warburg syndrome (ORPHA:899, occasional); 1 more
- POMGNT2: Walker-Warburg syndrome (ORPHA:899, occasional)
- POMK: muscular dystrophy-dystroglycanopathy (congenital with brain and eye anomalies), type a, 12 (OMIM:615249); Congenital muscular dystrophy with cerebellar involvement (ORPHA:370959, frequent); Walker-Warburg syndrome (ORPHA:899, occasional)
- POMT1: Congenital muscular dystrophy with intellectual disability (ORPHA:370968, frequent); Congenital muscular dystrophy without intellectual disability (ORPHA:370980, occasional); Congenital muscular dystrophy with cerebellar involvement (ORPHA:370959, frequent); 5 more
- POMT2: Congenital muscular dystrophy with intellectual disability (ORPHA:370968, frequent); Congenital muscular dystrophy with cerebellar involvement (ORPHA:370959, frequent); muscular dystrophy-dystroglycanopathy (congenital with brain and eye anomalies), type A1 (OMIM:236670, 1/2); 3 more
- POR (cytochrome p450 oxidoreductase): Antley-Bixler syndrome with genital anomalies and disordered steroidogenesis (OMIM:201750)
- PORCN (porcupine O-acyltransferase): focal dermal hypoplasia (OMIM:305600)
- PPFIA3: PPFIA3-related neurodevelopmental disorder (OMIM:621122, 2/6)
- PPFIBP1: neurodevelopmental disorder with seizures, microcephaly, and brain abnormalities (OMIM:620024, 15/16)
- PPP1R15B: Primary microcephaly-mild intellectual disability-young-onset diabetes syndrome (ORPHA:391408, very frequent); microcephaly, short stature, and impaired glucose metabolism 2 (OMIM:616817)
- PPP2CA: Houge-Janssens syndrome 3 (OMIM:618354, 2/16)
- PPP2R1A: Houge-Janssens syndrome 2 (OMIM:616362, 2/5)
- PPP3CA: Non-specific early-onset epileptic encephalopathy (ORPHA:442835, occasional)
- PQBP1: Renpenning syndrome (OMIM:309500, 38/44); X-linked intellectual disability, Sutherland-Haan type (ORPHA:93950, very frequent); Hamel cerebro-palato-cardiac syndrome (ORPHA:93946, very frequent); 1 more
- PRDM16: 1p36 deletion syndrome (ORPHA:1606, frequent)
- PRDX1: methylmalonic aciduria and homocystinuria type cblC (OMIM:277400)
- PRIM1: primordial dwarfism-immunodeficiency-lipodystrophy syndrome (OMIM:620005, 5/5)
- PRKAR1B: Marbach-Schaaf neurodevelopmental syndrome (OMIM:619680, 1/6)
- PRKCZ: 1p36 deletion syndrome (ORPHA:1606, frequent)
- PRKD1: congenital heart defects and ectodermal dysplasia (OMIM:617364, 2/3)
- PRKDC: severe combined immunodeficiency due to DNA-PKcs deficiency (OMIM:615966)
- PRMT7 (protein arginine methyltransferase 7): Short stature-brachydactyly-obesity-global developmental delay syndrome (ORPHA:464288, occasional); short stature-brachydactyly-obesity-global developmental delay syndrome (OMIM:617157, 1/6)
- PRR12: neuroocular syndrome 1 (OMIM:619539, 2/3)
- PRUNE1: neurodevelopmental disorder with microcephaly, hypotonia, and variable brain anomalies (OMIM:617481, 15/15); PRUNE1-related neurological syndrome (ORPHA:544469, frequent)
- PSAP: Atypical Gaucher disease due to saposin C deficiency (ORPHA:309252, occasional)
- PSAT1: Neu-Laxova syndrome 2 (OMIM:616038, 12/12)
- PSMB1: neurodevelopmental disorder with microcephaly, hypotonia, and absent language (OMIM:620038, 2/2)
- PSMC1 (proteasome 26S subunit, ATPase 1): neurodevelopmental disorder with poor growth, spastic tetraplegia, and hearing loss (OMIM:620071, 3/3)
- PSMC3: Ebstein-Bezieau neurodevelopmental syndrome (OMIM:621539, 6/17)
- PSMC3IP: 46,XX gonadal dysgenesis (ORPHA:243, very rare)
- PSPH: 3-phosphoserine phosphatase deficiency, infantile/juvenile form (ORPHA:79350, occasional); PSPH deficiency (OMIM:614023, 1/7)
- PTCH1: holoprosencephaly 7 (OMIM:610828, 3/4); Septopreoptic holoprosencephaly (ORPHA:280195, occasional); Semilobar holoprosencephaly (ORPHA:220386, frequent); 4 more
- PTDSS1: Lenz-Majewski hyperostotic dwarfism (OMIM:151050, 3/5)
- PTF1A: permanent neonatal diabetes mellitus-pancreatic and cerebellar agenesis syndrome (OMIM:609069)
- PTPMT1: neurodevelopmental disorder with ataxia and brain abnormalities (OMIM:621199, 5/6)
- PTPN23: neurodevelopmental disorder and structural brain anomalies with or without seizures and spasticity (OMIM:618890, 1/1)
- PTS: BH4-deficient hyperphenylalaninemia A (OMIM:261640)
- PUF60: 8q24.3 microdeletion syndrome (OMIM:615583, 1/1); Intellectual disability-cardiac anomalies-short stature-joint laxity syndrome (ORPHA:508498, occasional)
- PUM1: neurodevelopmental disorder with motor abnormalities, seizures, and facial dysmorphism (OMIM:620719, 2/3)
- PURA: PURA-related severe neonatal hypotonia-seizures-encephalopathy syndrome due to a point mutation (ORPHA:438216, occasional)
- PUS1: myopathy, lactic acidosis, and sideroblastic anemia 1 (OMIM:600462); Mitochondrial myopathy and sideroblastic anemia (ORPHA:2598, frequent)
- PUS3: severe growth deficiency-strabismus-extensive dermal melanocytosis-intellectual disability syndrome (OMIM:617051, 2/3)
- PUS7: intellectual developmental disorder with abnormal behavior, microcephaly, and short stature (OMIM:618342, 7/8)
- PYCR1: autosomal recessive cutis laxa type 2B (OMIM:612940, 4/4)
- PYCR2: Autosomal recessive primary microcephaly (ORPHA:2512, very frequent)
- QARS1: diffuse cerebral and cerebellar atrophy - intractable seizures - progressive microcephaly syndrome (OMIM:615760, 4/4)
- QDPR: Dihydropteridine reductase deficiency (ORPHA:226, very frequent); dihydropteridine reductase deficiency (OMIM:261630)
- QRICH1: Ververi-Brady syndrome 1 (OMIM:617982, 1/3)
- RAB11B: neurodevelopmental disorder with ataxic gait, absent speech, and decreased cortical white matter (OMIM:617807, 4/5)
- RAB18: Warburg micro syndrome 3 (OMIM:614222); Micro syndrome (ORPHA:2510, very frequent)
- RAB3GAP1: Warburg micro syndrome 1 (OMIM:600118); Martsolf Syndrome 2 (OMIM:619420, 3/3); Micro syndrome (ORPHA:2510, very frequent); 1 more
- RAB3GAP2: Martsolf syndrome 1 (OMIM:212720, 3/4); Warburg micro syndrome 2 (OMIM:614225, 1/1); Micro syndrome (ORPHA:2510, very frequent); 1 more
- RAC1: intellectual developmental disorder, autosomal dominant 48 (OMIM:617751, 4/7); Microcephaly-corpus callosum and cerebellar vermis hypoplasia-facial dysmorphism-intellectual disability syndrome (ORPHA:500159, frequent)
- RAD21: Cornelia de Lange syndrome 4 (OMIM:614701, 4/4); Trichorhinophalangeal syndrome type 2 (ORPHA:502, occasional); Cornelia de Lange syndrome (ORPHA:199, very frequent)
- RAD50: Nijmegen breakage syndrome-like disorder (OMIM:613078, 1/1)
- RAD51: Fanconi anemia (ORPHA:84, frequent); Fanconi anemia complementation group R (OMIM:617244, 2/2)
- RAD51C (RAD51 paralog C): Fanconi anemia (ORPHA:84, frequent)
- RAI1: Potocki-Lupski syndrome (OMIM:610883); Smith-Magenis syndrome (ORPHA:819, occasional); 17p11.2 microduplication syndrome (ORPHA:1713, occasional)
- RAP1GDS1: Alfadhel syndrome (OMIM:620655, 1/1)
- RARS1: leukodystrophy, hypomyelinating, 9 (OMIM:616140, 1/4); RARS-related autosomal recessive hypomyelinating leukodystrophy (ORPHA:438114, occasional)
- RARS2: pontocerebellar hypoplasia type 6 (OMIM:611523, 1/3)
- RB1: Monosomy 13q14 syndrome (ORPHA:1587, very frequent)
- RBBP8: Seckel syndrome 2 (OMIM:606744); Seckel syndrome (ORPHA:808, very frequent)
- RBM28: ANE syndrome (ORPHA:157954, frequent); ANE syndrome (OMIM:612079, 3/5)
- RBMX: intellectual developmental disorder, X-linked, syndromic, Gustavson type (OMIM:309555); Severe X-linked intellectual disability, Gustavson type (ORPHA:3078, very frequent)
- RBPJ: Adams-Oliver syndrome 3 (OMIM:614814, 2/6)
- RECQL: RECON progeroid syndrome (OMIM:620370, 1/3)
- REL: 2p15p16.1 microdeletion syndrome (ORPHA:261349, very frequent)
- RELN: Norman-Roberts syndrome (OMIM:257320)
- REN: renal tubular dysgenesis of genetic origin (OMIM:267430)
- RERE: neurodevelopmental disorder with or without anomalies of the brain, eye, or heart (OMIM:616975, 2/9); 1p36 deletion syndrome (ORPHA:1606, frequent)
- RFC2: Williams syndrome (ORPHA:904, frequent)
- RFC4: Morimoto-Ryu-Malicdan neuromuscular syndrome (OMIM:621010, 3/7)
- RFT1: RFT1-CDG (ORPHA:244310, frequent); RFT1-congenital disorder of glycosylation (OMIM:612015, 2/3)
- RFWD3: Fanconi anemia (ORPHA:84, frequent); Fanconi anemia, complementation group W (OMIM:617784, 1/1)
- RFX7: intellectual developmental disorder, autosomal dominant 71, with behavioral abnormalities (OMIM:620330, 4/11)
- RHOBTB2: Early infantile developmental and epileptic encephalopathy (ORPHA:1934, very rare); developmental and epileptic encephalopathy, 64 (OMIM:618004, 6/10)
- RIPK4 (receptor interacting serine/threonine kinase 4): Bartsocas-Papas syndrome (ORPHA:1234, very frequent)
- RIPPLY2: Autosomal recessive spondylocostal dysostosis (ORPHA:2311, occasional)
- RLIM: intellectual disability, X-linked 61 (OMIM:300978)
- RNASEH2A: Aicardi-Goutières syndrome (ORPHA:51, frequent)
- RNASEH2B: Aicardi-Goutières syndrome (ORPHA:51, frequent); Aicardi-Goutieres syndrome 2 (OMIM:610181, occasional)
- RNASEH2C: Aicardi-Goutières syndrome (ORPHA:51, frequent)
- RNASET2: cystic leukoencephalopathy without megalencephaly (OMIM:612951, 2/7)
- RNF113A: Trichothiodystrophy (ORPHA:33364, occasional); trichothiodystrophy 5, nonphotosensitive (OMIM:300953)
- RNF13: developmental and epileptic encephalopathy, 73 (OMIM:618379); RNF13-related severe early-onset epileptic encephalopathy (ORPHA:544503, frequent)
- RNF168: RIDDLE syndrome (OMIM:611943, occasional); RIDDLE syndrome (ORPHA:420741, occasional)
- RNPC3 (RNA binding region (RNP1, RRM) containing 3): isolated growth hormone deficiency, type 5 (OMIM:618160, 3/3)
- RNU2-2: developmental and epileptic encephalopathy 119 (OMIM:621304, 5/17)
- RNU4-2: neurodevelopmental disorder with hypotonia, brain anomalies, distinctive facies, and absent language (OMIM:620851, 9/9)
- RNU4ATAC: Lowry-Wood syndrome (ORPHA:1824, very frequent); Roifman syndrome (ORPHA:353298, frequent); Lowry-Wood syndrome (OMIM:226960, 5/5); 3 more
- RNU7-1 (RNA, U7 small nuclear 1): Aicardi-Goutières syndrome (ORPHA:51, frequent); Aicardi-Goutieres syndrome 9 (OMIM:619487, 3/16)
- ROBO3: Horizontal gaze palsy with progressive scoliosis (ORPHA:2744, frequent)
- ROGDI (rogdi atypical leucine zipper): amelocerebrohypohidrotic syndrome (OMIM:226750, 1/4)
- RPGRIP1: Meckel syndrome (ORPHA:564, very frequent)
- RPGRIP1L: Meckel syndrome (ORPHA:564, very frequent)
- RPL10: X-linked microcephaly-growth retardation-prognathism-cryptorchidism syndrome (ORPHA:435938, obligate); intellectual developmental disorder, X-linked, syndromic 35 (OMIM:300998, 5/7); X-linked intellectual disability-cerebellar hypoplasia-spondylo-epiphyseal dysplasia syndrome (ORPHA:459070, frequent)
- RPL11 (ribosomal protein L11): Diamond-Blackfan anemia (ORPHA:124, very rare)
- RPL15: Diamond-Blackfan anemia (ORPHA:124, very rare)
- RPL18: Diamond-Blackfan anemia (ORPHA:124, very rare)
- RPL26: Diamond-Blackfan anemia (ORPHA:124, very rare)
- RPL27: Diamond-Blackfan anemia (ORPHA:124, very rare)
- RPL31: Diamond-Blackfan anemia (ORPHA:124, very rare)
- RPL35: Diamond-Blackfan anemia (ORPHA:124, very rare)
- RPL35A: Diamond-Blackfan anemia (ORPHA:124, very rare)
- RPL5: Diamond-Blackfan anemia (ORPHA:124, very rare)
- RPL8: Diamond-Blackfan anemia (ORPHA:124, very rare)
- RPL9 (ribosomal protein L9): Diamond-Blackfan anemia (ORPHA:124, very rare)
- RPS10: Diamond-Blackfan anemia (ORPHA:124, very rare)
- RPS15A: Diamond-Blackfan anemia (ORPHA:124, very rare)
- RPS17: Diamond-Blackfan anemia (ORPHA:124, very rare)
- RPS19: Diamond-Blackfan anemia (ORPHA:124, very rare); Diamond-Blackfan anemia 1 (OMIM:105650, 1/55)
- RPS20: Diamond-Blackfan anemia (ORPHA:124, very rare)
- RPS23: brachycephaly, trichomegaly, and developmental delay (OMIM:617412, 2/2)
- RPS24: Diamond-Blackfan anemia (ORPHA:124, very rare)
- RPS26: Diamond-Blackfan anemia (ORPHA:124, very rare)
- RPS27: Diamond-Blackfan anemia (ORPHA:124, very rare)
- RPS28: Diamond-Blackfan anemia (ORPHA:124, very rare)
- RPS29: Diamond-Blackfan anemia (ORPHA:124, very rare)
- RPS6KA3: Coffin-Lowry syndrome (OMIM:303600); Coffin-Lowry syndrome (ORPHA:192, frequent)
- RPS7: Diamond-Blackfan anemia (ORPHA:124, very rare)
- RREB1: 22q11.2 deletion syndrome (ORPHA:567, occasional)
- RRP12: Idiopathic Basal Ganglia Calcification 11 (OMIM:621452, 1/5)
- RRP7A: microcephaly 28, primary, autosomal recessive (OMIM:619453, 8/8)
- RSPRY1: Progressive spondyloepimetaphyseal dysplasia-short stature-short fourth metatarsals-intellectual disability syndrome (ORPHA:457395, frequent); progressive spondyloepimetaphyseal dysplasia-short stature-short fourth metatarsals-intellectual disability syndrome (OMIM:616723, 5/5)
- RSRC1 (arginine and serine rich coiled-coil 1): intellectual developmental disorder, autosomal recessive 70 (OMIM:618402, 1/5)
- RTEL1: dyskeratosis congenita, autosomal recessive 5 (OMIM:615190); Hoyeraal-Hreidarsson syndrome (ORPHA:3322, very frequent)
- RTL1: Kagami-Ogata syndrome due to paternal uniparental disomy of chromosome 14 (ORPHA:96334, occasional)
- RTTN: Microcephalic cortical malformations-short stature due to RTTN deficiency (ORPHA:468631, very frequent); microcephalic primordial dwarfism due to RTTN deficiency (OMIM:614833, 6/6)
- RXYLT1: Walker-Warburg syndrome (ORPHA:899, occasional)
- SALL1: Townes-Brocks syndrome 1 (OMIM:107480)
- SALL4: Duane retraction syndrome (ORPHA:233, occasional)
- SAMD9L: Ataxia-pancytopenia syndrome (ORPHA:2585, occasional)
- SAMHD1: Aicardi-Goutières syndrome (ORPHA:51, frequent); Aicardi-Goutieres syndrome 5 (OMIM:612952, occasional)
- SARS1: neurodevelopmental disorder with microcephaly, ataxia, and seizures (OMIM:617709, 4/4); Autosomal recessive primary microcephaly (ORPHA:2512, very frequent)
- SASS6: Autosomal recessive primary microcephaly (ORPHA:2512, very frequent)
- SATB1: developmental delay with dysmorphic facies and dental anomalies (OMIM:619228, 7/31); KOHLSCHUTTER-TONZ SYNDROME-LIKE (OMIM:619229, 4/25)
- SATB2: SATB2-associated syndrome due to a chromosomal rearrangement (ORPHA:251028, frequent); 2q32q33 deletion syndrome (ORPHA:251019, occasional); chromosome 2q32-q33 deletion syndrome (OMIM:612313)
- SBF1: Charcot-Marie-Tooth disease type 4B3 (OMIM:615284)
- SC5D: Lathosterolosis (ORPHA:46059, very frequent); lathosterolosis (OMIM:607330, 3/3)
- SCAF4: Fliedner-Zweier syndrome (OMIM:620511, 1/5)
- SCN1A: Non-specific early-onset epileptic encephalopathy (ORPHA:442835, occasional); Epilepsy with myoclonic-atonic seizures (ORPHA:1942, very rare); Epilepsy of infancy with migrating focal seizures (ORPHA:293181, frequent)
- SCN1B: Early infantile developmental and epileptic encephalopathy (ORPHA:1934, very rare)
- SCN2A: Early infantile developmental and epileptic encephalopathy (ORPHA:1934, very rare); Epilepsy of infancy with migrating focal seizures (ORPHA:293181, frequent)
- SCN3A: Non-specific early-onset epileptic encephalopathy (ORPHA:442835, occasional); epilepsy, familial focal, with variable foci 4 (OMIM:617935, 1/5); developmental and epileptic encephalopathy, 62 (OMIM:617938, 1/6)
- SCN8A: Non-specific early-onset epileptic encephalopathy (ORPHA:442835, occasional); developmental and epileptic encephalopathy, 13 (OMIM:614558, 1/1)
- SCO2: cardioencephalomyopathy, fatal infantile, due to cytochrome c oxidase deficiency 1 (OMIM:604377, 2/7)
- SCUBE3: short stature, facial dysmorphism, and skeletal anomalies with or without cardiac anomalies 2 (OMIM:619184, 9/13)
- SCYL2 (SCY1 like pseudokinase 2): arthrogryposis multiplex congenita 4, neurogenic, with agenesis of the corpus callosum (OMIM:618766, 4/5)
- SDHB: mitochondrial complex 2 deficiency, nuclear type 4 (OMIM:619224, 1/5)
- SEC24C: 22q11.2 deletion syndrome (ORPHA:567, occasional)
- SEL1L (SEL1L adaptor subunit of SYVN1 ubiquitin ligase): neurodevelopmental disorder with hypotonia, poor growth, dysmorphic facies, and agammaglobulinemia (OMIM:621068, 3/4); progressive ataxia absent speech neurodevelopmental disorder with poor growth and dysmorphic facies (OMIM:621067, 3/5)
- SELENOI: spastic paraplegia 81, autosomal recessive (OMIM:618768, 2/4); Autosomal recessive complex spastic paraplegia due to Kennedy pathway dysfunction (ORPHA:506353, obligate)
- SEMA3E: CHARGE syndrome (ORPHA:138, occasional)
- SEMA5A: Monosomy 5p syndrome (ORPHA:281, very frequent)
- SERAC1: 3-methylglutaconic aciduria with deafness, encephalopathy, and Leigh-like syndrome (OMIM:614739, occasional)
- SET: intellectual developmental disorder, autosomal dominant 58 (OMIM:618106)
- SETD2: Rabin-Pappas syndrome (OMIM:620155, 12/12)
- SETD5: Distal deletion 3p syndrome (ORPHA:1620, frequent)
- SF3B4: Nager acrofacial dysostosis (OMIM:154400)
- SGPL1: nephrotic syndrome 14 (OMIM:617575)
- SGSM3: autosomal recessive intellectual developmental disorder 84 (OMIM:620401, 1/8)
- SHANK3: Phelan-McDermid syndrome (OMIM:606232, very rare)
- SHH: Septopreoptic holoprosencephaly (ORPHA:280195, occasional); holoprosencephaly 3 (OMIM:142945); Semilobar holoprosencephaly (ORPHA:220386, frequent); 5 more
- SHMT2: neurodevelopmental disorder with cardiomyopathy, spasticity, and brain abnormalities (OMIM:619121, 5/5)
- SIGMAR1: Juvenile amyotrophic lateral sclerosis (ORPHA:300605, occasional)
- SIK1: Early infantile developmental and epileptic encephalopathy (ORPHA:1934, very rare)
- SIL1: Marinesco-Sjogren syndrome (OMIM:248800, 2/28); Marinesco-Sjögren syndrome (ORPHA:559, occasional)
- SIN3A: chromosome 15q24 deletion syndrome (OMIM:613406, 19/41); 15q24 microdeletion syndrome (ORPHA:94065, occasional)
- SIX3: Septopreoptic holoprosencephaly (ORPHA:280195, occasional); Semilobar holoprosencephaly (ORPHA:220386, frequent); holoprosencephaly 2 (OMIM:157170, 2/4); 4 more
- SIX6: anophthalmia/microphthalmia-esophageal atresia syndrome (OMIM:206900)
- SKI: Shprintzen-Goldberg syndrome (ORPHA:2462, occasional); 1p36 deletion syndrome (ORPHA:1606, frequent); Shprintzen-Goldberg syndrome (OMIM:182212, 6/37)
- SLC12A5: Epilepsy of infancy with migrating focal seizures (ORPHA:293181, frequent)
- SLC12A6: Corpus callosum agenesis-neuronopathy syndrome (ORPHA:1496, very frequent)
- SLC13A5: Non-specific early-onset epileptic encephalopathy (ORPHA:442835, occasional); developmental and epileptic encephalopathy, 25 (OMIM:615905)
- SLC16A2: Allan-Herndon-Dudley syndrome (ORPHA:59, occasional); Allan-Herndon-Dudley syndrome (OMIM:300523)
- SLC1A2: Non-specific early-onset epileptic encephalopathy (ORPHA:442835, occasional); developmental and epileptic encephalopathy, 41 (OMIM:617105, 1/3)
- SLC1A4: spastic tetraplegia-thin corpus callosum-progressive postnatal microcephaly syndrome (OMIM:616657, 1/2)
- SLC25A1: D,L-2-hydroxyglutaric aciduria (OMIM:615182, occasional)
- SLC25A19: Amish lethal microcephaly (ORPHA:99742, very frequent)
- SLC25A20: Carnitine-acylcarnitine translocase deficiency (ORPHA:159, occasional)
- SLC25A22: Early infantile developmental and epileptic encephalopathy (ORPHA:1934, very rare); Epilepsy of infancy with migrating focal seizures (ORPHA:293181, frequent)
- SLC25A24: Fontaine progeroid syndrome (OMIM:612289, 3/5)
- SLC2A1: Epilepsy with myoclonic-atonic seizures (ORPHA:1942, very rare); Hereditary cryohydrocytosis with reduced stomatin (ORPHA:168577, occasional); Stomatin-Deficient Cryohydrocytosis with Mental Retardation, Seizures, Cataracts, and Massive Hepatosplenomegaly (OMIM:608885)
- SLC30A10: Cirrhosis-dystonia-polycythemia-hypermanganesemia syndrome (ORPHA:309854, occasional)
- SLC30A9: psychomotor regression-oculomotor apraxia-movement disorder-nephropathy syndrome (OMIM:617595, 1/1)
- SLC32A1: Early infantile developmental and epileptic encephalopathy (ORPHA:1934, very rare)
- SLC35A1: SLC35A1-congenital disorder of glycosylation (OMIM:603585)
- SLC35A2: SLC35A2-congenital disorder of glycosylation (OMIM:300896, 2/3); SLC35A2-CDG (ORPHA:356961, frequent)
- SLC35A3: autism spectrum disorder - epilepsy - arthrogryposis syndrome (OMIM:615553)
- SLC35C1: leukocyte adhesion deficiency type II (OMIM:266265); Leukocyte adhesion deficiency type II (ORPHA:99843, occasional)
- SLC38A3: Non-specific early-onset epileptic encephalopathy (ORPHA:442835, occasional); developmental and epileptic encephalopathy 102 (OMIM:619881, 8/10)
- SLC39A14: hypermanganesemia with dystonia 2 (OMIM:617013, 1/9)
- SLC4A10: neurodevelopmental disorder with hypotonia and characteristic brain abnormalities (OMIM:620746, 6/15)
- SLC5A6: neurodegeneration, infantile-onset, biotin-responsive (OMIM:618973, 3/3)
- SLC6A1: Epilepsy with myoclonic-atonic seizures (ORPHA:1942, very rare)
- SLC6A8 (solute carrier family 6 member 8): creatine transporter deficiency (OMIM:300352, 2/3); X-linked creatine transporter deficiency (ORPHA:52503, occasional)
- SLC6A9 (solute carrier family 6 member 9): atypical glycine encephalopathy (OMIM:617301, occasional)
- SLC9A6: Christianson syndrome (ORPHA:85278, frequent); Christianson syndrome (OMIM:300243, 10/11)
- SLX4 (SLX4 structure-specific endonuclease subunit): Fanconi anemia complementation group P (OMIM:613951, 1/4); Fanconi anemia (ORPHA:84, frequent)
- SMAD4 (SMAD family member 4): Myhre syndrome (OMIM:139210)
- SMARCA2: intellectual disability-sparse hair-brachydactyly syndrome (OMIM:601358, 20/38); Nicolaides-Baraitser syndrome (ORPHA:3051, very frequent)
- SMARCA4: Coffin-Siris syndrome (ORPHA:1465, very rare); intellectual disability, autosomal dominant 16 (OMIM:614609, 4/5)
- SMARCB1: Coffin-Siris syndrome (ORPHA:1465, very rare); intellectual disability, autosomal dominant 15 (OMIM:614608, 2/3)
- SMARCC2: Coffin-Siris syndrome (ORPHA:1465, very rare)
- SMARCD1: Coffin-Siris syndrome (ORPHA:1465, very rare)
- SMARCE1: Coffin-Siris syndrome 5 (OMIM:616938); Coffin-Siris syndrome (ORPHA:1465, very rare)
- SMC1A: Semilobar holoprosencephaly (ORPHA:220386, frequent); Cornelia de Lange syndrome 2 (OMIM:300590); developmental and epileptic encephalopathy, 85, with or without midline brain defects (OMIM:301044, 2/2); 1 more
- SMC3: Cornelia de Lange syndrome 3 (OMIM:610759, 1/3); Cornelia de Lange syndrome (ORPHA:199, very frequent)
- SMC5: Atelis syndrome 2 (OMIM:620185, 2/4)
- SMG8: Alzahrani-Kuwahara syndrome (OMIM:619268, 7/9)
- SMG9: heart and brain malformation syndrome (OMIM:616920, 1/2)
- SMO: congenital hypothalamic hamartoma syndrome (OMIM:241800, 1/2)
- SMPD4: neurodevelopmental disorder with microcephaly, arthrogryposis, and structural brain anomalies (OMIM:618622, 15/21)
- SNAI2: Piebaldism (ORPHA:2884, occasional)
- SNAP29: CEDNIK syndrome (ORPHA:66631, very frequent)
- SNAPC4: neurodevelopmental disorder with motor regression, progressive spastic paraplegia, and oromotor dysfunction (OMIM:620515, 8/10)
- SNF8: neurodevelopmental disorder plus optic atrophy (OMIM:620784, 1/4)
- SNRPB: Cerebrocostomandibular syndrome (ORPHA:1393, occasional); cerebrocostomandibular syndrome (OMIM:117650)
- SNRPN: Prader-Willi syndrome due to translocation (ORPHA:177907, occasional)
- SNUPN: muscular dystrophy, limb-girdle, autosomal recessive 29 (OMIM:620793, 1/16)
- SORD: Juvenile amyotrophic lateral sclerosis (ORPHA:300605, occasional)
- SOX11: Coffin-Siris syndrome (ORPHA:1465, very rare); intellectual developmental disorder with microcephaly and with or without ocular malformations or hypogonadotropic hypogonadism (OMIM:615866, 2/2)
